# Kinome_812

Organism: Homo sapiens
Source: DSigDB
Evidence: kinase inhibitor profiling, Roche panel

Targets (11):
- PRKX (protein kinase cAMP-dependent X-linked catalytic subunit): Ki 5.01187 nM
- PIM3 (Pim-3 proto-oncogene, serine/threonine kinase): Ki 12.5893 nM
- PIM2 (Pim-2 proto-oncogene, serine/threonine kinase): Ki 10.0 nM
- RPS6KA3 (ribosomal protein S6 kinase A3): Ki 7.94328 nM
- PRKG1 (protein kinase cGMP-dependent 1): Ki 7.94328 nM
- AKT1 (AKT serine/threonine kinase 1): Ki 3.16228 nM
- RPS6KB1 (ribosomal protein S6 kinase B1): Ki 7.94328 nM
- ROCK1 (Rho associated coiled-coil containing protein kinase 1): Ki 3.16228 nM
- PIM1 (Pim-1 proto-oncogene, serine/threonine kinase): Ki 5.01187 nM
- AKT3 (AKT serine/threonine kinase 3): Ki 6.30957 nM
- MAP4K4 (mitogen-activated protein kinase kinase kinase kinase 4): Ki 6.30957 nM
